# hexosyltransferase activity

Organism: Caenorhabditis elegans
Source: Gene Ontology annotations
Aspect: molecular function
Evidence codes: IDA direct assay; IEA electronic annotation; ISS sequence or structural similarity

Catalysis of the transfer of a hexosyl group from one compound (donor) to another (acceptor).

Genes annotated directly (1):
- gly-2 (Alpha-1,6-mannosylglycoprotein 6-beta-N-acetylglucosaminyltransferase): enables, IDA PMID:11937505; IEA; ISS PMID:11937505

Genes annotated directly: enables, IEA (27):
algn-13 algn-6 algn-8 B0024.15 bre-2 bre-5 bus-17 bus-2 C47F8.3 C47F8.5 C47F8.6 C54C8.3 chs-1 chs-2 E03H4.11 F14B6.4 F14B6.6 F48F7.3 gba-1 gba-2 gba-3 gba-4 sqv-2 T09E11.10 T09F5.1
T15D6.5 tps-1

Further genes annotated to more specific terms (191):
gsy-1, gly-3, glct-6, gly-16, ugt-58, sqv-8, Y43D4A.2, gly-8, let-268, ugt-32, F10D2.8, cgt-3, dpy-19, ugt-27, gly-9, bus-22, bre-3, C03A7.13, gly-15, ugt-59, ugt-66, ugt-21, EGAP9.3, F54C1.1, ugt-45,
tps-2, ugt-49, algn-12, gly-11, algn-10, algn-2, T26E4.4, ugt-35, gly-19, BE10.3, ugt-36, ugt-38, T28A8.2, algn-5, ugt-41, uggt-1, algn-3, pigm-1, gyg-2, algn-9, ugt-65, ugt-16, T28F2.1, uggt-2, gly-10,
ugt-10, ugt-57, rib-2, fut-8, fut-3, ugt-30, ogt-1, ugt-17, ugt-63, ugt-51, ugt-26, T05A7.11, H12D21.10, ugt-56, ugt-2, fut-6, agl-1, Y47D3A.1, Y71H2AM.14, ugt-54, C07E3.8, W07G4.2, ugt-18, C38H2.2, ugt-47,
ugt-28, galt-1, rib-1, ugt-43, ugt-42, fut-5, pad-2, fut-1, ugt-34, cgt-2, ugt-52, gly-17, gly-7, gly-6, ugt-24, B0205.4, T26H5.8, gly-18, mig-22, T04A8.7, sqv-3, bre-4, cgt-1, ugt-20, ugt-60,
ugt-37, F32D1.3, ugt-22, ugt-31, W09D10.5, pigb-1, pigv-1, F38B6.6, gly-20, gly-12, C14C6.3, glct-2, C27D9.1, ugt-62, glct-3, F53C3.11, ugt-4, algn-11, E03H4.3, gyg-1, C05E4.15, glct-1, ZC250.2, F31F4.17, ugt-53,
ugt-29, D2045.9, ugt-23, ugt-55, ugt-67, gly-13, piga-1, svh-11, ugt-46, gly-14, gly-5, F10E7.1, bus-4, ugt-8, ugt-7, gly-4, ugt-9, ugt-64, F17B5.6, F11A5.5, ugt-15, ugt-1, F56H6.1, F53A2.11, C18G1.8,
lge-1, F13G3.6, glct-5, ugt-61, bus-8B, dpm-1, ugt-44, T26E4.3, sqv-5, ugt-48, ugt-14, ugt-50, C17A2.4, F31F4.11, C02H6.1, ugt-11, ugt-25, ugt-6, algn-1, C16D9.6, C17A2.3, F41D3.6, Y38C1AB.5, ugt-39, ugt-3,
glct-4, pfut-1, ugt-40, pygl-1, T10B10.8, stt-3, ugt-12, ugt-5, Y38C1AB.1, C06E1.7, ugt-19, ugt-33, T05A7.13, ugt-13, gly-1, fut-2

Identifier: GO:0016758
Synonyms: transferase activity, transferring hexosyl groups
Parent terms: is a glycosyltransferase activity
Child terms with annotated genes: mannosyltransferase activity (15); 1,4-alpha-glucan branching enzyme activity (1); 4-alpha-glucanotransferase activity (1); oligosaccharyl transferase activity (1); 1,4-alpha-oligoglucan phosphorylase activity (1); acetylglucosaminyltransferase activity (22); acetylgalactosaminyltransferase activity (11); galactosyltransferase activity (18); fucosyltransferase activity (37); glucuronosyltransferase activity (83); glucosyltransferase activity (16)
